NONMMUG025556
Mus musculus, miEAA, NPInter mature

microRNAs (37):
mmu-miR-6369, mmu-miR-199a-5p, mmu-miR-144-3p, mmu-miR-3085-3p, mmu-miR-7b-5p, mmu-miR-146a-5p, mmu-miR-340-5p, mmu-miR-490-3p, mmu-miR-296-5p, mmu-miR-199b-5p, mmu-miR-18b-5p, mmu-miR-7220-3p, mmu-miR-211-5p, mmu-miR-149-5p, mmu-miR-6395, mmu-miR-1961, mmu-miR-185-5p, mmu-miR-6539, mmu-miR-19a-3p, mmu-miR-19b-3p, mmu-miR-193a-3p, mmu-miR-301a-3p, mmu-miR-7a-5p, mmu-miR-582-5p, mmu-miR-760-3p,
mmu-miR-98-5p, mmu-miR-193b-3p, mmu-miR-1249-3p, mmu-miR-6370, mmu-miR-370-3p, mmu-miR-146b-5p, mmu-miR-18a-5p, mmu-miR-204-5p, mmu-miR-665-3p, mmu-miR-328-3p, mmu-miR-3064-5p, mmu-miR-7239-3p
